Organism: Caenorhabditis elegans
Source: WormBase anatomy annotations

Genes expressed here (81):
- grk-2 (G protein-coupled receptor kinase 2): WBPaper00053144
- unc-17 (Vesicular acetylcholine transporter unc-17): WBPaper00049020 | enriched, WBPaper00061340
- ilys-4 (lysozyme): enriched, WBPaper00065841 | uncertain, WBPaper00049981
- acc-1 (Acetylcholine-gated chloride channel subunit acc-1;Ligand-gated ion channel 50): WBPaper00049020
- frpr-16 (G-protein coupled receptors family 1 profile domain-containing protein): WBPaper00061871
- cam-1 (Tyrosine-protein kinase receptor cam-1): WBPaper00003851
- lin-11 (Protein lin-11): WBPaper00004906; WBPaper00060123 | enriched, WBPaper00061340; WBPaper00065841
- twk-2 (Potassium channel domain-containing protein): WBPaper00064001 | enriched, WBPaper00061340; WBPaper00065841
- unc-29 (Acetylcholine receptor subunit beta-type unc-29): WBPaper00042229
- unc-116 (Kinesin heavy chain): WBPaper00044618
- rig-6 (Contactin rig-6): WBPaper00033047 | enriched, WBPaper00061340
- pnc-1 (nicotinamidase): WBPaper00045161
- avr-14 (Ig-like domain-containing protein;Neurotransmitter-gated ion-channel ligand-binding domain-containing protein): enriched, WBPaper00061340 | partial, WBPaper00065964
- unc-6 (Netrin unc-6): WBPaper00002378; WBPaper00053702
- clr-1 (Receptor-type tyrosine-protein phosphatase;protein-tyrosine-phosphatase): WBPaper00054460
- ceh-48 (One cut domain family member): WBPaper00060123 | enriched, WBPaper00061340
- flp-18 (SVPGVLRF-amide 3): WBPaper00006174; WBPaper00024197; WBPaper00060815; 1 more | enriched, WBPaper00061340; WBPaper00065841
- cho-1 (High-affinity choline transporter 1): WBPaper00049020
- unc-42 (Homeobox protein unc-42): WBPaper00003555; WBPaper00049020; WBPaper00060123; 1 more | enriched, WBPaper00061340; WBPaper00065841
- glr-5 (GLutamate Receptor family (AMPA)): WBPaper00004567 | enriched, WBPaper00065841
- unc-9 (Innexin;Innexin unc-9): WBPaper00034741
- rig-1 (neuRonal IGCAM): WBPaper00033047
- mps-2 (MiRP K channel accessory Subunit): WBPaper00060702 | enriched, WBPaper00061340
- unc-3 (Transcription factor unc-3): WBPaper00049020 | enriched, WBPaper00061340; WBPaper00065841
- nmr-1 (LITAF domain-containing protein): WBPaper00004567; WBPaper00004836; WBPaper00060815 | enriched, WBPaper00061340; WBPaper00065841 | partial, WBPaper00065964
- glr-1 (Glutamate receptor 1): WBPaper00004567; WBPaper00002308; WBPaper00060815 | enriched, WBPaper00061340; WBPaper00065841 | partial, WBPaper00065964
- twk-40 (Potassium channel domain-containing protein): WBPaper00064001 | enriched, WBPaper00061340
- csk-1 (Serine-threonine/tyrosine-protein kinase catalytic domain-containing protein;Tyrosine-protein kinase csk-1): WBPaper00005681
- acr-16 (Acetylcholine receptor subunit alpha-type acr-16): WBPaper00028761 | enriched, WBPaper00061340; WBPaper00065841
- unc-8 (Degenerin unc-8): WBPaper00002646
- kvs-3 (BTB domain-containing protein): WBPaper00060702
- msi-1 (RNA-binding protein Musashi homolog 1): WBPaper00045009
- vem-1 (Protein vem-1): WBPaper00024484
- cni-1 (Protein cornichon homolog 1): WBPaper00044271
- unc-36 (Voltage-dependent calcium channel unc-36): WBPaper00027747
- nhr-67 (Nuclear hormone receptor family member nhr-67): WBPaper00035106
- dop-3 (Dopamine receptor 3): WBPaper00060815
- unc-49 (Gamma-aminobutyric acid receptor subunit beta;Neur_chan_memb domain-containing protein;Neurotransmitter-gated ion-channel ligand-binding domain-containing protein;Neurotransmitter-gated ion-channel transmembrane domain-containing protein;uncharacterized protein): WBPaper00060485
- lin-41 (Protein lin-41): WBPaper00061922
- acr-15 (Acetylcholine receptor subunit alpha-type acr-15): WBPaper00028761 | enriched, WBPaper00061340; WBPaper00065841
- kel-8 (BACK domain-containing protein;BTB domain-containing protein;Kelch-like protein 8): WBPaper00027017
- acr-18 (AcetylCholine Receptor): WBPaper00042229 | enriched, WBPaper00065841
- ace-2 (Carboxylic ester hydrolase): WBPaper00049020
- unc-7 (Innexin;Innexin unc-7): WBPaper00034741; WBPaper00060250 | enriched, WBPaper00065841
- glr-4 (GLutamate Receptor family (AMPA)): WBPaper00004567; WBPaper00060815 | enriched, WBPaper00065841
- got-1.2 (Aspartate aminotransferase, cytoplasmic): WBPaper00054184
- glr-2 (Glutamate receptor 2): WBPaper00004567; WBPaper00024385; WBPaper00060815 | enriched, WBPaper00061340; WBPaper00065841
- unc-103 (Cyclic nucleotide-binding domain-containing protein;Potassium voltage-gated channel unc-103): WBPaper00005799
- lag-2 (Protein lag-2): WBPaper00038400
- ubr-1 (E3 ubiquitin-protein ligase ubr-1): WBPaper00054184
- frpr-5 (G-protein coupled receptors family 1 profile domain-containing protein;G_PROTEIN_RECEP_F1_2 domain-containing protein): WBPaper00062108 | enriched, WBPaper00061340; WBPaper00065841
- pept-3 (Peptide transporter 3): WBPaper00003971
- npr-4 (G-protein coupled receptors family 1 profile domain-containing protein): WBPaper00033064
- tax-6 (Serine/threonine-protein phosphatase 2B catalytic subunit): WBPaper00005148
- lgc-37 (Ligand-Gated ion Channel): WBPaper00050266 | enriched, WBPaper00065841
- add-1 (Adducin-related protein 1;Class II aldolase/adducin N-terminal domain-containing protein): WBPaper00040733 | enriched, WBPaper00061340; WBPaper00065841
- dbl-1 (Protein dbl-1): WBPaper00041590 | enriched, WBPaper00061340; WBPaper00065841
- nmr-2 (Ionotropic glutamate receptor C-terminal domain-containing protein;PBPe domain-containing protein): WBPaper00004567 | enriched, WBPaper00061340; WBPaper00065841
- crh-1 (CREB homolog crh-1): WBPaper00057205
- flp-1 (SQPNFLRF-amide): WBPaper00003193; WBPaper00024197
- flp-22 (SPSAKWMRF-amide 3): WBPaper00024197
- zag-1 (Zinc finger E-box-binding homeobox protein zag-1): WBPaper00055360; WBPaper00060123
- fax-1 (Nuclear hormone receptor family member fax-1): WBPaper00026828 | enriched, WBPaper00061340
- magi-1 (Guanylate kinase;Membrane-associated guanylate kinase, WW and PDZ domain-containing protein 2;PDZ domain-containing protein): WBPaper00032939; WBPaper00034656 | enriched, WBPaper00061340
- pef-1 (Serine/threonine-protein phosphatase with EF-hands pef-1): WBPaper00004766
- unc-80 (Protein unc-80): WBPaper00064001 | enriched, WBPaper00061340; WBPaper00065841
- wrk-1 (Ig-like domain-containing protein): WBPaper00033047
- inx-7 (Innexin;Innexin-7): WBPaper00034741
- lin-29 (C2H2-type domain-containing protein;Zinc finger transcription factor lin-29): WBPaper00055982
- ast-1 (Transcription factor ast-1): WBPaper00027206
- kvs-4 (BTB domain-containing protein;putative voltage-gated potassium channel subunit kvs-4): WBPaper00060702
- nhr-66 (Nuclear hormone receptor family member nhr-66): WBPaper00060702
- grld-1 (RRM domain-containing protein): WBPaper00037743
- sax-3 (Protein sax-3): WBPaper00002997; WBPaper00060815
- src-1 (Tyrosine protein-kinase src-1): WBPaper00005681
- gpa-14 (Guanine nucleotide-binding protein alpha-14 subunit): WBPaper00003465 | enriched, WBPaper00065841
- gab-1 (Gamma-aminobutyric acid receptor subunit beta): WBPaper00050266 | enriched, WBPaper00065841
- ceh-44 (Homeobox protein cut-like ceh-44): WBPaper00060123 | enriched, WBPaper00061340
- rig-3 (Neuronal immunoglobulin domain-containing protein rig-3): WBPaper00033047 | enriched, WBPaper00065841
- lgc-58 (Ligand-Gated ion Channel): WBPaper00015370
- cank-26 (Cilia- and flagella-associated protein 157): WBPaper00024994 | enriched, WBPaper00061340

Genes expressed here: WBPaper00060123 (15):
- ceh-89 (Homeodomain-only protein)
- ceh-58 (Homeobox domain-containing protein)
- ceh-82 (Homeobox domain-containing protein)
- ceh-100 (Homeobox domain-containing protein)
- ceh-74 (Homeobox domain-containing protein)
- alr-1 (Homeobox ARX homolog alr-1)
- ceh-39 (Homeobox protein ceh-39)
- ceh-21 (Homeobox protein ceh-21)
- ceh-18 (Homeobox protein ceh-18;POU domain protein)
- ceh-30 (Homeobox protein ceh-30)
- zfh-2 (Zinc Finger and Homeobox;Zinc finger homeobox protein 4;Zinc finger protein)
- nsy-7 (Transcription factor nsy-7)
- ceh-41 (Homeobox domain-containing protein)
- ceh-88 (Homeobox domain-containing protein)
- ceh-38 (Homeobox protein ceh-38;One cut domain family member)

Genes expressed here: enriched, WBPaper00061340 (243):
aat-3, abhd-14, acy-1, aex-3, AH9.6, arrd-25, atgp-1, B0041.11, B0286.1, B0395.3, ben-1, blos-9, C01G10.15, C05C12.1, C08G9.1, C09F5.3, C10A4.3, C11H1.7, C13F10.1, C14B4.2, C17E4.19, C29H12.6, C31H1.1, C31H5.5, C32D5.4,
C39F7.1, C42D4.18, C54E10.6, C55C3.8, cah-1, calf-1, ccdc-149, cdd-2, cdka-1, ceh-12, cla-1, clec-266, clip-1, cmk-1, col-150, col-68, cpd-2, crml-1, cyk-3, D2023.3, D2024.1, decr-1.3, E02A10.3, ebp-2, efn-2,
egl-21, eva-1, F07C6.6, F08C6.5, F09B9.5, F09G8.5, F11C1.7, F13E9.11, F15G9.1, F15G9.6, F17C8.3, F21D5.9, F25E5.16, F28E10.1, F31B12.4, F32D1.3, F35A5.8, F35B12.10, F36H1.11, F36H1.3, F38B6.3, F38B6.6, F38G1.3, F39B2.3, F45E1.1,
F46B6.2, F46C5.4, F52B10.3, F53A2.11, F53F8.6, F54C1.6, F54E4.3, F55C10.5, F56F10.2, F57B7.2, F58D5.3, fbxb-105, fbxb-37, fbxb-7, fbxb-77, fbxb-78, fkb-8, fmi-1, frm-2, frm-8, gakh-1, glb-15, glb-18, glb-6, gpc-2,
gpr-158, hinf-1, his-41, hlh-16, hmg-11, igcm-1, ipla-5, jnk-1, K02E10.5, kap-1, kcc-2, kin-1, kmo-2, knl-1, kola-3, lat-1, lelo-3, lin-2, lin-5, lntl-1, lon-2, lrch-1, lron-13, lron-3, mab-20,
magu-3, maph-1.1, max-1, mbl-1, mec-12, mfsd-6, mif-4, mkk-4, mocs-1, mxl-3, nca-2, ncs-2, nep-26, nex-1, ngn-1, nhr-154, nlf-1, nmtn-1, npr-17, npr-44, nrsn-1, nsf-1, nssp-1, nssp-60, ocr-3,
pam-1, pamn-1, parg-2, pbo-4, pes-7, pfn-1, pgal-1, pgp-3, pgp-4, plst-1, plx-2, pmp-3, pod-1, R02F2.1, R04B3.2, R04E5.7, R07A4.2, R07D5.2, R07E3.7, R13A5.15, rabi-1, ric-19, ric-3, sdz-10, sma-6,
sng-1, snt-4, sol-1, srg-48, srv-24, sto-2, T01C1.4, T01G1.2, T02E9.5, T04F8.9, T05C12.1, T19D12.6, T19D12.9, T22B7.7, T23F2.3, T23F2.4, T23F2.5, T28D6.4, tbc-18, tbc-7, tbx-7, tmed-13, tpan-1, tsp-14, twk-37,
txt-19, ubh-1, ubh-2, ubql-1, uev-1, ugt-2, unc-104, unc-2, unc-24, unc-38, unc-41, unc-53, unc-69, unc-76, unc-79, unk-1, W02C12.2, W03F9.4, W04A8.4, W07A12.8, Y106G6G.2, Y110A2AL.4, Y17G7B.22, Y17G9B.11, Y17G9B.2,
Y41G9A.6, Y43B11AL.1, Y51H4A.1, Y54H5A.2, Y57G11C.22, Y59C2A.1, Y64G10A.7, Y67A10A.7, ZC132.9, ZC443.2, ZC443.4, ZC487.1, ZC8.6, ZK1010.10, ZK287.1, ZK673.11, ZK742.6, ZK973.11

Genes expressed here: enriched, WBPaper00061340; WBPaper00065841 (32):
- sol-2 (CUB domain-containing protein)
- btbz-2 (BTB domain-containing protein)
- lgc-39 (Ligand-Gated ion Channel)
- glb-33 (G-protein coupled receptors family 1 profile domain-containing protein)
- ZK721.3 (G_PROTEIN_RECEP_F1_2 domain-containing protein)
- stg-2 (STarGazin (mammalian calcium channel) homolog)
- nlp-15 (Neuropeptide-Like Protein)
- sem-4 (Spalt-like protein sem-4)
- hot-5 (Homolog of Odr-2 (Two))
- zig-8 (Zwei Ig domain protein zig-8)
- rpy-1 (43 kDa receptor-associated protein of the synapse homolog)
- nssp-30 (AAI domain-containing protein)
- lst-4 (PX domain-containing protein;Sorting nexin lst-4)
- acr-14 (AcetylCholine Receptor)
- dop-5 (G-protein coupled receptors family 1 profile domain-containing protein)
- asp-9 (Peptidase A1 domain-containing protein)
- lev-10 (CUB domain-containing protein)
- F53A2.1 (DUF19 domain-containing protein)
- myo-6 (Myosin motor domain-containing protein;Myosin_tail_1 domain-containing protein)
- tbx-2 (T-box protein 2)
- znf-474 (C2HC/C3H-type domain-containing protein)
- npr-35 (G-protein coupled receptors family 1 profile domain-containing protein)
- ugt-50 (Putative UDP-glucuronosyltransferase ugt-50;UDP-glucuronosyltransferase;glucuronosyltransferase)
- twk-32 (Fibronectin type-III domain-containing protein)
- nlp-21 (Neuropeptide-Like Protein)
- sprr-2 (Sex peptide receptor-related protein 2)
- Y71G12B.18 (Methyltransferase FkbM domain-containing protein)
- glb-23 (Globin domain-containing protein)
- acr-9 (AcetylCholine Receptor)
- nlp-53 (Neuropeptide-Like Protein)
- nlp-14 (Neuropeptide-Like Protein)
- neto-1 (CUB domain-containing protein)

Genes expressed here: enriched, WBPaper00065841 (144):
dlc-2, npr-25, nlp-57, mnr-1, Y37H9A.2, slc-17.5, nssp-64, tig-2, rgef-1, F36D4.4, npr-13, linc-166, deg-1, arrd-26, adt-1, glb-10, ptb-1, F44G4.6, ttr-44, Y37F4.1, mca-2, F36H9.7, nlp-47, nlp-5, itm-2,
spe-15, tbc-8, oig-1, Y47G6A.36, clh-2, K09F6.6, Y41C4A.1, fcd-2, tkr-3, unc-40, K09C6.10, K10C9.1, F36H12.14, T05B9.2, F26G1.1, nlg-1, acp-6, aex-1, sprr-3, K06A4.2, txt-13, nssp-18, D1005.6, ckr-1, clc-7,
arrd-15, ZK622.1, gar-2, inx-18, K06B4.4, K01A11.1, slcf-2, nlp-11, C04E6.8, unc-96, T02C12.4, msp-52, unc-77, T06F4.1, rig-5, ckr-2, zig-5, K09F6.9, C23H3.9, B0034.5, T19H5.4, Y22D7AR.12, K09C6.6, K09F6.15, F52A8.3,
F36H12.5, glc-4, H43I07.4, Y69A2AR.14, dop-4, ugt-65, ZK1073.2, plc-1, Y34B4A.10, pgp-6, nssp-21, F52G3.4, egl-2, rabr-2, C04A11.2, F28B4.4, faah-6, amx-2, efn-4, smu-1, D2096.5, F54F7.2, F19C6.3, F42A9.18, acr-23,
Y38A10A.2, flp-16, F31B12.3, ZK721.4, F49C12.4, Y54G2A.16, zip-5, hpo-34, B0563.7, aptf-3, glb-14, nlp-1, acs-1, lgc-53, aptf-4, F41H8.1, E03H4.3, nanp-1, npr-2, ZK622.5, spe-36, lgc-47, gon-1, nssp-8, F55D12.2,
gst-16, K09F6.10, C37C3.11, F32B4.5, frpr-21, H23N18.6, hic-1, del-1, hizr-1, prx-1, dmsr-7, rpom-1, inx-19, nssp-87, twk-26, K03A1.4, C06E4.2, spp-25, nlp-8

Structure: AVAL
Ventral cord interneuron, synapses onto VA, DA, and AS motor neurons; formerly called alpha
Identifier: WBbt:0003870
Parent terms: is a lateral ganglion left neuron; is a AVA; is a head neuron
